Organism: Homo sapiens
Source: miEAA, miRPathDB Reactome mature

microRNAs (27):
hsa-miR-27a-3p, hsa-miR-429, hsa-miR-218-1-3p, hsa-miR-376c-3p, hsa-miR-466, hsa-miR-152-3p, hsa-miR-126-3p, hsa-miR-622, hsa-miR-543, hsa-miR-200c-3p, hsa-miR-548b-3p, hsa-miR-365a-3p, hsa-miR-503-5p, hsa-miR-139-5p, hsa-miR-200b-3p, hsa-miR-6716-5p, hsa-miR-4643, hsa-miR-206, hsa-miR-483-3p, hsa-miR-4789-3p, hsa-miR-4632-3p, hsa-miR-302a-5p, hsa-miR-3143, hsa-miR-433-3p, hsa-miR-140-5p,
hsa-miR-143-3p, hsa-miR-7109-3p

microRNA set: Downstream signaling of activated FGFR3
